ZNF835 (zinc finger protein 835)
Homo sapiens, ChEA3 tissue library, endocrine glands

Content: genes co-expressed with the factor in samples of this tissue

Co-expressed genes (300):
RP11-613M5.2, CTD-3088G3.8, AL645728.1, RP4-775C13.1, RPL21P13, OR4L1, MTND2P31, KRT26, AC006499.6, RP5-1121H13.1, CAPN12, SERPINB13, UGT1A4, KARS1P3, ASMT, TP53AIP1, CCDC15, CDKL4, CYP4F30P, RP11-1348G14.1, KIRREL2, MTCO1P11, TRAPPC4, THEMIS, RP11-452N17.1,
CHAD, AC012454.4, LSM6, RP11-713H12.1, COMMD1, TREX1, DAND5, CSMD1, NAT16, RP11-577H5.5, CTB-50L17.14, ZNF699, SRPK3, RASGRP4, GP5, RPL21P18, CEACAM5, ZNF362, CASK, RP11-730A19.5, LRRC36, ATRIP, RP11-343C2.9, AKR1B10, HNRNPA1P3,
RPL7AP14, EEF1AKMT3, ELMOD1, C11orf98, CNOT11, HOATZ, PPIL4, BPIFB1, KBTBD2, PMP2, SLC6A14, SKA1, BRICD5, TBP, AP006285.1, AP006285.2, CTD-2206N4.4, PKD1L2, BNIPL, RP11-407P2.1, MTND4LP30, EIF5AP2, RP11-402K9.1, AC005154.7, ACAA2,
VNN2, MTND6P4, MED14, RP5-1063M23.3, NCDN, KBTBD12, CRABP2, RND1, NIBAN3, SFXN5, RP11-302B13.5, RPS3AP46, TTC19, KARS1, SEC61G, BEST1, AC090498.1, SEZ6, ASAH2B, MTATP6P2, NEK5, AMER2, RP11-267J23.1, ZNF283, TMEM105,
ADRA1A, THAP6, PDCD6IPP2, CCDC30, CEBPA, RPL21P7, A2ML1, FABP2, PCDHGA6, CCNI2, GTPBP8, FPR2, COX17, UPK3BL1, AGBL3, COG8, AC016582.2, ALG9, PPP3CA, DDX19A, LRRC10, AC022210.2, ANKDD1A, OLAH, SNRPG,
SLC2A6, ZNF561, CEP44, CCDC51, KLF2P4, FGD5P1, ZNF333, RHOXF2B, ZNF90P3, CYC1, DUSP19, DCD, TBR1, MVB12A, PLAC8, LDLRAD2, ZNF286B, PGA3, VDAC2, VIPR2, ZNF85, RRAS, ZNF558, PIP5KL1, CCDC171,
PRORSD1P, PIH1D2, SMAD5, TCAF2, ZNF707, CCDC170, EFNA1, SOX13, TMEM106A, TMEM266, WIZ, AC009967.3, ZNG1F, ZNF554, POMK, NEK10, LPCAT3, AC005251.3, INPP5F, ZNF280B, MRPS23, MS4A2, FCHO1, SCN2B, GPR37L1,
SLC35A5, ARID3A, DAAM1, PCDHB1, RP11-291L19.1, MED19, LRTM1, GTF2IP7, MX2, AP1S3, PTPN2, SLC60A2P1, AC004953.1, TDRD12, CROCCP2, MTCO1P40, RP11-179A10.2, CRYM, ST18, KCNK6, DRAXIN, FBXL8, PRMT8, TTC7B, SOX11,
RP11-483G21.3, SLC13A5, UBE2D4, NIP7, BTNL9, ZNF414, MTND6P3, PAQR8, C19orf25, EFCAB11, CLPX, ADH7, NXNL2, ARRB1, RP11-2I17.1, PTGR3, NBR2, WDR31, ATP1A4, TBC1D10B, TMEM134, ST20, HMGB1P8, C16orf54, PSG5,
ZNF577, SIX3, KCP, MLST8, PDILT, FAM76A, ATRAID, POMP, ZFP64, TIMM50, TMEM91, SLC22A11, UBE2Q2P1, RNF141, DGCR5, B3GALT1, NEXN, KRT42P, B3GNT7, PPIAL4C, PSMF1, CCDC32, HS3ST1, RP11-154D6.2, ODAD3,
KCNJ3, GPR161, MAST3, RPS6P20, MFN1, HINFP, IRAK4, RP11-93O17.2, ZNF528, DCUN1D2, XPNPEP3, EIF2S1, CDH12, LRRC37A5P, TOP1, TMC2, CNR2, KIR3DX1, GUSBP1, CNTNAP3B, HSD17B1, ADD2, AMN1, CXCR2, AGBL5,
PEX2, GNAQ, ABCC6, GABRA3, MTCO1P2, WARS2, ZNF788P, LHFPL5, XRRA1, ZNF549, P3H4, MSR1, LAIR1, FANCD2, CDH17, PIP5K1B, ELP3, NEUROD1, RP11-44D5.1, PNPLA1, NEUROD2, DACT3, ZNF793, ABHD18, SHH
